Organism: Homo sapiens
Source: Enrichr library Rummagene signatures
Set type: gene sets mined from supplementary tables of open-access papers
Resource: https://rummagene.com/

Labelled down (16):
ZNF205 RASD1 NR1H4 ZC3H12A ZNF207 ZNF219 POLR2A POLR2H NPNT SMAD6 VPS72 TRPV4 TNIP1 PAWR ZNF710 SPPL3

Gene set: PMC6547541-13059 2019 1713 MOESM2 ESM.xlsx-Betw DN-Unnamed 88
Study: PMC6547541
